BCL6 (BCL6 transcription repressor)
Homo sapiens, ChEA3 tissue library, circulatory

Content: genes co-expressed with the factor in samples of this tissue

Co-expressed genes (299):
ZNF655, RPS20P22, KLF9, ASH1L, CBLB, MYSM1, AP000769.1, EFCAB5, RBPMS, ZNF154, KCNJ13, RGMA, WDFY2, RP11-157K17.5, SPDYE5, CFL1P1, NPIPB4, RAB21, RP11-453N18.1, SLC1A3, GPR155, OLA1P3, MPV17L, GLB1L3, ATXN7,
FOXO3, INTS6, C2orf92, RP11-484L7.2, GTF2IP7, CTD-2554C21.2, PALM2AKAP2, GCSAML, TPTEP1, PDE6A, PTGR2, SERPINA10, NPIPB5, LHFPL5, C8orf34, AC092881.1, REV3L, TC2N, CDKL5, NTRK3, UBXN2B, IL1RAP, HLA-L, MUC20, SMG1,
PCNX1, CCDC30, TLL2, SNX29P2, TUT4, SFMBT2, CCDC91, B4GALNT2, RBMS1, KLRD1, USP15, STK3, HIPK3, BMAL1, TET2, PCDHA4, ZNF814, OPRM1, IRAK3, ZNF774, GALR1, MKLN1, ABAT, C2orf81, ARHGAP26,
CYB5R4, TAS2R64P, MCF2L, NAMPT, ADGB, SAMD8, LONRF2, N4BP2L2, ARHGAP5, IGFL2, LRRTM2, DYNC2I1, ZBTB25, WHAMMP3, RP3-449O17.1, KIAA2012, NUFIP2, BCLAF3, TSHZ2, ACSBG1, PLEKHA2, RP11-44F14.1, AC073333.1, TMEM229B, SLC25A36,
NPAP1, TMEM236, GPR82, ZNRF2, PDE7A, PDK1, RHOQ, AC024560.3, AACSP1, RP11-9J18.1, ACSS3, LPP, C4BPB, LASP1NB, IYD, PRDM14, SLC35G5, SZT2, SLC2A5, GLUL, ZNF431, DDHD1, ARL17A, ADAM32, SPDYE16,
MAK, GOLGA2P5, TRAPPC3L, CTD-2010I16.1, SSBP2, HELB, RP11-153M7.3, GK5, KMT2C, CD180, PCGF5, CTSLP2, PRRG4, ZNF442, DELEC1, SLMAP, RP11-1110J8.1, ZNF506, SH2D6, CTD-2311M21.2, TMC2, ACSM2A, MBD5, C9orf72, CREBZF,
RP11-203I2.2, HSPE1P13, CHP2, CIMIP5, TMEM116, C12orf76, SPATA6L, CLMN, AKR1B15, VNN3P, ZNF529, RP11-437B10.1, WNK1, NPIPB9, SRSF12, ZEB2, RP11-226E21.4, KDM7A, VSTM4, EDNRB, ABCC6, ZNF37A, PAG1, USP32P2, ZDHHC17,
TAPT1, SACK1F, ABHD12B, SNX13, NIBAN3, CCDC83, PLG, SERINC5, DNHD1, SLC27A5, FAM47E, RGSL1, CLEC4E, ASB4, ASAH1, PITPNC1, DGKD, SLC2A11, CYB5R5, ADH4, GAREM1, RP11-568G11.4, CSPG4P12, PHC3, CLLU1,
DDX50P1, ZNF141, NF1, ZNF44, TERF1, REL, LRCH3, OXNAD1, GABPB2, CHRM5, EPPIN, RP11-317F20.2, ZNF233, IGFL4, RP11-646I6.3, GPR18, ATP8B4, ZNF470, TIGD1, AC008914.1, KCNB1, TUBE1, KCNT2, GGNBP1, PPP2R5C,
PPP5D1P, SMCHD1, RP11-455G16.1, GSTM2, C2CD3, RP5-1063M23.3, KBTBD11, MAP3K2, AGFG1, TCTN1, DYNAP, BRWD1, NXNL2, SHPRH, WHAMMP2, MYO1F, ZNF445, CAPS2, FAM13B, PRDM5, CPEB4, SCAF11, AP3B2, USP54, ASPA,
CYP46A1, AC009060.1, AL590762.10, CARINH, TIAM1, MALT1, SHOC1, SMC5, SOD2, COX6CP17, LAMA2, KATNAL2, FAR2P2, VMP1, RP11-629O1.3, NEURL1B, RASSF4, TEX9, EFCAB13, SLC11A1, SPN, SIK2, APOL4, MTO1, ZNF37BP,
TTC34, ZNF439, POU5F2, CSAD, PDK4, UNC13C, SORCS1, ZNF791, PATL2, SPARCL1, TET1, GADL1, CCNL1, AL136097.1, ARID1B, TEX35, AC109486.1, TRIM73, CEBPD, ADCY2, RNPC3, AC004076.7, UNC80, FGF13
